Organism: Mus musculus
Source: CellMarker 2.0
Tissue: Retina
Condition: normal

Marker genes (2):
- Kif26a (kinesin family member 26A): single-cell sequencing (PMID 30018341)
- Pkib (protein kinase inhibitor beta, cAMP dependent, testis specific): single-cell sequencing (PMID 30018341)

Cell type: Rheaume et al.Nat Commun.10, Retina
Cell Ontology: CL:0000740
Papers: Single cell transcriptome profiling of retinal ganglion cells identifies cellular subtypes. Nature communications 2018 (PMID 30018341)
